Organism: Homo sapiens
Source: Harmonizome dataset COMPARTMENTS Text-mining Protein Localization Evidence Scores
Set type: cellular component
Association: protein-cellular component associations from automated text-mining of biomedical literature
Measurement: association by text-mining

Genes (604):
CNTLN, PCNT, PLK1, NEK2, PLK4, NIN, AURKA, CPAP, CETN2, NUMA1, CEP152, CDK5RAP2, CDK1, CEP135, CDK2, NEDD1, BRCA1, TPX2, CEP192, TP53, DCTN1, TACC3, STIL, AURKB, BLOC1S2,
CNTROB, MCPH1, KIF11, PLK2, CEP164, TUBA1A, NINL, CEP290, PCM1, OFD1, CKAP5, ODF2, CEP63, CDC25B, CEP55, CCNB1, CETN1, ASPM, WDR62, BBS4, LATS2, PLK3, CETN3, DISC1, NPM1,
CHEK1, CEP250, CEP70, CSPP1, BUB1B, CEP170, CEP120, AKAP9, PAFAH1B1, CEP97, CDC20, DLGAP5, CCP110, SFI1, TUBE1, MPEG1, NDEL1, NEK6, NPHP4, TACC1, NEK1, ALMS1, SDCCAG8, MAP4, TACC2,
NEK7, AURKC, TUBGCP2, TUBD1, CEP131, ZNF365, AJUBA, NPHP1, CEP57, ESPL1, CDC25C, ATM, C2CD3, DCTN2, NEK9, KIZ, TNKS, INCENP, BRCA2, SUN1, MAP2, POC1B, SCLT1, TRIP11, HAUS6,
TTBK2, POC1A, TBCCD1, MAPT, XRCC3, POC5, IFT88, NEK8, MKS1, HOOK2, CDK19, HMMR, SASS6, CSNK1D, NEURL4, FOXJ1, KIF2C, BARD1, TUBG1, BIRC5, CEP43, CEP89, MARK4, XRCC2, DNAJB6,
SGO1, IFT20, PTPA, H3-7, H3-3A, H3-3B, CAMSAP3, STK38, RASSF7, AHI1, NUF2, PTTG1, CDC25A, PARD6A, DNAH5, DYNC1H1, DNAH12, DNAH14, RAB8A, PPP4C, TUBGCP4, CEP76, KLHDC8B, AUNIP, KIF23,
CCDC8, SPAST, CEP83, NUBP1, TMEM67, CEP295, CENPE, CDC42, CCNF, KATNB1, XPO1, CHFR, NUBP2, KIF24, DNAH9, MOB1A, RAD51C, BICD2, CDKN1A, SPATC1, FAM161A, CLIP1, CCDC78, RAD51, KIAA0586,
NDE1, CDC14A, CEP72, BBS2, YPEL5, E2F3, FBXO5, BNIP2, GADD45A, PLAAT4, CDK11A, CUL1, H2AX, RTTN, SCYL1, PRKN, KIF2A, USP33, CDK5, BUB1, NUMB, CALM3, MAP9, DIDO1, CALM2,
CALM1, ARL13B, SKP1, MDM2, AKT1, MOB1B, STK3, RASSF10, HDAC6, ZNF385A, CDKN2A, KLHL18, AKAP1, HAUS8, RPGR, NEDD9, XPC, RGS14, TSSK2, RASSF5, SSNA1, CT55, GAK, RASSF1, TUBGCP3,
ARL3, HSPA4, SPAG5, FAM161B, TUBG2, RGPD3, TSKS, ZWINT, MYCN, STK26, TSNAXIP1, KIFC1, INVS, GMNN, FBXW5, SLF1, MAPRE1, RABGAP1, CEP162, PARP1, CENPF, CCDC124, FZR1, LRRC45, CCDC141,
EVI5, PPP1CA, PRKDC, PRKAR2B, AXIN1, TBCD, STK11, CC2D2B, TPPP, CC2D2A, HAUS2, CEP350, FMR1NB, SHH, NPHP3, SNORA29, DYNC2I1, FAM110A, FAM110B, SAV1, SSX2IP, PKD2, CDC14B, C10orf90, CCNB2,
CDC27, MZT2B, MZT2A, GOLPH3, SGO2, SPICE1, DYNC2I2, ANKRD6, CHEK2, RUVBL1, MCRS1, OLA1, EPB41, FMNL1, KIAA0753, CCDC14, MID1, CCDC13, RANBP2, MLLT11, PAK1, TEKT1, TTK, KIF9, TBCC,
TNKS2, RB1, PIP4K2C, DEUP1, CCNA2, DNAI7, RPGRIP1, GEN1, PPP1CC, CPEB1, RANBP10, CKAP2, FGFR1, NUDCD2, NME7, NUP62, LZTS2, APC, ERBB2, LCA5, FIGN, DYNC2H1, KCTD17, PDE4DIP, IFT25,
GSK3B, ZW10, PIN1, MIS12, HSP90AA1, PARD3, NDC80, FBF1, CCND1, OBSL1, UBR7, HRAS, RPGRIP1L, CENPL, PDCD10, RANBP1, DIAPH2, AIDA, HECTD3, ZBTB18, SYNE2, DIAPH1, ID1, SPEF1, FAM110C,
HYDIN, PARG, MIR215, FMN1, STK24, RNF19A, PARD6G, ILK, STK25, DYNC2LI1, RACGAP1, NOTCH1, LAMTOR5, BBS5, RAC3, RAC1, RASGEF1B, BBS7, STK31, USP9X, MAP1S, DRC7, CDK4, GLOD4, KATNA1,
PPP3R1, MAP3K11, KIF15, RBM8A, PLXNA2, ARL2, TRAPPC3, YPEL1, PKD1, TBC1D32, REXO4, ZBTB20, LIMK1, GOLGA3, MAP1B, KIF3A, IFT54, RAB6C, ZMYND10, PTEN, PRKAR2A, CCNB1IP1, CLASP2, CLK2, SLK,
BICDL1, UXT, LRWD1, LATS1, MAPRE3, PKHD1, ZBTB33, TRIM69, MARK2, RNF146, FJX1, MYO5A, CCDC110, TPPP3, TPGS1, PDE4D, HUNK, PKN1, GOLGA7, TPP2, EFHC1, KIF1C, XRCC6, ROCK2, SMURF2,
TCP10L3, TCP10L2, HERC2, SZRD1, CCHCR1, AATF, PPP6C, KCNA10, SIK2, GLI3, KIFC3, FBXL7, WEE1, TSN, PIBF1, CEP41, NKTR, RILPL1, UVRAG, MAP7D3, CUL7, PPP2CB, SAMD9, DUSP23, DIXDC1,
NUSAP1, CDT1, EMD, MKKS, GORAB, UBE2I, STARD9, TSG101, RAN, NUDCD3, PAK4, BRSK1, AXIN2, PPP4R1, TTLL12, PSKH1, MPLKIP, ARL2BP, TTC8, RASSF8, GLI2, TCFL5, SEMA6A, MTUS1, SRC,
SAC3D1, TSNAX, SSTR3, TOPBP1, RASSF9, PCID2, CIB1, DYNLL1, HSPA8, SYNE1, RANBP9, SIRT2, FOXP2, ROCK1, CDH1, PPP1R12A, ARHGEF10, LZTFL1, WASH7P, PPP1CB, SMO, UBE3A, CDCA4, DVL1, WASH6P,
SPATA4, FBXL2, PKD2L1, WASHC1, FYN, CHKA, KLHL22, DCAF12, IFT52, STOML3, MASTL, CCNE1, ABLIM3, TCTN2, CYLD, USP47, DVL2, MZT1, MEIG1, MYL12A, CBY1, UBE3C, TEKT3, MMP14, CUL9,
RIC8A, MAGED2, UBE2H, DCX, PROCR, SCNN1D, SACK1D, DNM2, STK10, SAXO6, TSSK6, SKP2, SAMD9L, GPR176, POLE2, GOLGA2, KIF4A, DVL3, ATR, MISP, SUN5, KIF12, E2F5, ECT2, BUB3,
SNAPC2, SYNE3, NRAS, MYO5B, RAB11A, UBXN6, ESR1, PDE4B, WDR35, PRC1, INF2, TERF1, TRAPPC8, LMNA, NEK11, KNL1, CDCA8, ANLN, ANAPC13, EGFR, ZIC4, ODAD3, DUS2, DST, TELO2,
TSR2, PPP2CA, ALS2, ATXN10, PSEN1, HSPA6, ARHGEF7, SNX10, CBX5, CTNND1, ARPC1A, ATL3, DAAM1, NUP188, CDK6, CDC6, BRSK2, GPC2, CDH2, MAK, TSPO, ZNF335, GLIPR1, MAGOHB, TRMT1,
HTT, CIB2, CCNY, RANGAP1

Gene list: centrosome
A structure comprised of a core structure (in most organisms, a pair of centrioles) and peripheral material from which a microtubule-based structure, such as a spindle apparatus, is organized. Centrosomes occur close to the nucleus during interphase in many eukaryotic cells, though in animal cells it changes continually during the cell-division cycle. (Gene Ontology, GO_0005813)
